GO term: positive regulation of intrinsic apoptotic signaling pathway by p53 class mediator
Species: Gallus gallus
Database: Gene Ontology annotations
Description: Any process that activates or increases the frequency, rate or extent of intrinsic apoptotic signaling pathway by p53 class mediator.
Identifier: GO:1902255
Synonyms: positive regulation of intrinsic apoptotic signaling pathway by signal transduction by p53 class mediator; up regulation of intrinsic apoptotic signaling pathway by p53 class mediator; up regulation of intrinsic apoptotic signaling pathway by signal transduction by p53 class mediator; up-regulation of intrinsic apoptotic signaling pathway by p53 class mediator; up-regulation of intrinsic apoptotic signaling pathway by signal transduction by p53 class mediator; upregulation of intrinsic apoptotic signaling pathway by p53 class mediator
Parent terms: is a positive regulation of signal transduction by p53 class mediator; is a regulation of intrinsic apoptotic signaling pathway by p53 class mediator; is a positive regulation of intrinsic apoptotic signaling pathway
Regulates: positively regulates intrinsic apoptotic signaling pathway by p53 class mediator
Aspect: biological process
Evidence codes: IEA electronic annotation

Genes annotated directly: involved in, IEA (4):
MSX1 MYC RPS7 TP53BP1
